# L-asparagine catabolic process

Organism: Sus scrofa
Source: Gene Ontology annotations
Aspect: biological process
Evidence codes: IBA biological aspect of ancestor

The chemical reactions and pathways resulting in the breakdown of L-asparagine.

Genes annotated directly (1):
- ASRGL1 (asparaginase and isoaspartyl peptidase 1): involved in, IBA

Identifier: GO:0006530
Synonyms: asparagine breakdown; asparagine catabolism; asparagine degradation
Parent terms: is a amino acid catabolic process; is a proteinogenic amino acid catabolic process
